hydroxytrimethyllysine aldolase activity
Mus musculus, Gene Ontology annotations

Catalysis of the reaction: (3S)-3-hydroxy-N(6),N(6),N(6)-trimethyl-L-lysine = 4-(trimethylamino)butanal + glycine.

Identifier: GO:0120567
Synonyms: HTMLA
Parent terms: is a aldehyde-lyase activity
Aspect: molecular function
Evidence codes: IEA electronic annotation; ISO sequence orthology; ISS sequence or structural similarity

Genes annotated directly (2):
- Shmt2 (serine hydroxymethyltransferase 2 (mitochondrial)): enables, IEA; ISO
- Shmt1 (serine hydroxymethyltransferase 1 (soluble)): enables, ISS; IEA; ISO
